Phoenix dactylifera: curated Gene Ontology annotations
Source: UniProt-GOA
Evidence codes: ISS sequence or structural similarity

UDP-arabinopyranose mutase activity (molecular function, GO:0052691)
- P85413 (Probable UDP-arabinopyranose mutase 1): enables, ISS

Golgi apparatus (cellular component, GO:0005794)
- P85413: located in, ISS
